Abnormal esophagus morphology
Homo sapiens, Human Phenotype Ontology gene annotations

A structural abnormality of the esophagus.

Identifier: HP:0002031
Synonyms: Abnormal oesophagus morphology; Abnormality of esophagus structure; Abnormality of oesophagus structure; Anomaly of the esophagus; Anomaly of the oesophagus
Parent terms: is a Abnormal gastrointestinal tract morphology
Child terms with annotated genes: Esophageal atresia (38); Esophageal varix (48); Tracheoesophageal fistula (97); Esophageal ulceration (7); Spontaneous esophageal perforation (2); Esophageal stenosis (32); Esophageal furrows (1); Esophageal food impaction (1); Esophageal diverticulum (2); Esophagitis (43); Esophageal neoplasm (28)

Genes with this phenotype in their diseases (4):
- COL4A5 (collagen type IV alpha 5 chain): X-linked Alport syndrome-diffuse leiomyomatosis (ORPHA:1018, very frequent)
- BRAF (B-Raf proto-oncogene, serine/threonine kinase): Noonan syndrome 7 (OMIM:613706, 2/5)
- COL7A1 (collagen type VII alpha 1 chain): recessive dystrophic epidermolysis bullosa (OMIM:226600); Autosomal recessive generalized dystrophic epidermolysis bullosa, intermediate form (ORPHA:89842, frequent)
- COL4A6 (collagen type IV alpha 6 chain): X-linked Alport syndrome-diffuse leiomyomatosis (ORPHA:1018, very frequent)

Further genes annotated to more specific terms (245):
IPO8 TMEM270 BRIP1 IL12RB1 ZIC3 DKC1 KDM6B FANCL WDR35 MYCN ITGB4 SALL1 METTL27 GDF2 UBE2T ARHGAP31 NOTCH1 CARD8 CEP295 MARK2 SLC2A10 FEM1B CHD7 TERT DCDC2
PAICS ATP7A WBP11 ARID2 DCC LAMC2 PIK3CD TRAPPC11 PAH DYNC2I2 IL17RC GTF2IRD2 RAD21 PLA2G4A PHKA2 FOXF1 TNXB STN1 REL DZIP1L PGM3 DOCK8 TNPO3 LIMK1 SMAD3
TERC FGFR2 JAK2 DOCK6 PDGFRB TGFB3 KIF3B RFC2 HESX1 BUD23 SLC6A5 FANCD2 RNF31 FARSB EFTUD2 BRCA2 FANCC COG6 IFT80 CYBB SAMD9 GRB10 IL12A KIT PALB2
FANCI ENG TGFBR2 CBS YY1 HLA-B RAD51C MYH11 NCF2 FANCG PLEC PROKR2 FKBP6 MMP1 LMX1B POLR1B POLR1C GIMAP5 CDKN1B GLRA1 EOGT ZFX CLIP2 RET POU2AF1
ATAD1 SMAD4 TMEM67 PARN PRKAR1A RBPJ FANCF GRHL2 ITGA6 GFRA1 STAT6 FH COL14A1 FANCA SDHB SEMA3E RMRP ITGA8 FBN2 TGFBR1 PHKG2 CACHD1 CYBC1 ADA2 ACVRL1
NCF4 SCAF4 CARMIL2 TNFSF15 FANCB MAD2L2 ALMS1 WNT9B ACD SIX6 INTU AR ARNT2 NPM1 MALT1 RNF6 FANCM STK11 WWOX SLC30A10 FGF20 STAT1 TCF4 MEN1 CTC1
SOX2 GBA1 UBA2 VPS37D DYNC2I1 GBE1 PSPH NCF1 GREB1L RPL11 IKZF1 STXBP1 DCLRE1B LZTS1 SDHA DYNC2H1 STAT3 GTF2IRD1 CALR FERMT1 SMAD2 LAMB3 LMBRD1 LAMA3 NHP2
GNB2 AAGAB SMARCD1 ATP7B BLM WNT7A MSR1 DLL4 MAMLD1 KRT18 PDE11A TBL2 CTHRC1 DGUOK DSG1 TCOF1 POLR1D TGFB2 RTEL1 MMEL1 SPIB MED12 RFWD3 LIPA BAZ1B
TGFB1 TINF2 GTF2I STX1A HOXD13 NOTCH3 POT1 IARS1 ERCC4 OTX2 IRF5 TYMS ELN USB1 SOX3 WRAP53 PKHD1 SLX4 GLRB SLC12A2 KIF12 FAAP100 FGFR1 BRCA1 F5
ELF4 POLA1 IFT56 EIF4H RAD51 CYBA PDGFRA MID1 ASCC1 PHGDH NOP10 GPHN FANCE XRCC2 RHBDF2 SDHC DNAJC30 DLEC1 ERBB2 GMPPA
